# AMELOGENESIS IMPERFECTA

Organism: Homo sapiens
Source: Enrichr library ClinVar 2025
Set type: genes associated with a disease
Resource: https://www.ncbi.nlm.nih.gov/clinvar/

Genes (10):
- ACP4 (acid phosphatase 4)
- AMBN (ameloblastin)
- AMELX (amelogenin X-linked)
- COL17A1 (collagen type XVII alpha 1 chain)
- ENAM (enamelin)
- FAM20A (FAM20A golgi associated secretory pathway pseudokinase)
- ITGB6 (integrin subunit beta 6)
- KLK4 (kallikrein related peptidase 4)
- LAMB3 (laminin subunit beta 3)
- SACK1H (scaffolding CK1 anchoring protein H)
